# TFIIB-class transcription factor binding

Organism: Gallus gallus
Source: Gene Ontology annotations
Aspect: molecular function
Evidence codes: IEA electronic annotation

Binding to a general RNA polymerase II transcription factor of the TFIIB class, one of the factors involved in formation of the preinitiation complex (PIC) by RNA polymerase II.

Genes annotated directly (3):
- A0A8V0YCN1: enables, IEA
- TBP (TATA-box binding protein): enables, IEA
- ESR1 (estrogen receptor 1): enables, IEA

Identifier: GO:0001093
Parent terms: is a RNA polymerase II general transcription initiation factor binding
